GO term: midbrain dopaminergic neuron differentiation
Species: Gallus gallus
Database: Gene Ontology annotations
Description: The process in which a relatively unspecialized cell acquires the specialized features of a midbrain dopaminergic neuron.
Identifier: GO:1904948
Synonyms: DA neurogenesis from midbrain floor plate; mDA neuron differentiation; midbrain DA neurogenesis; midbrain dopaminergic neuron production
Parent terms: is a central nervous system neuron differentiation; is a dopaminergic neuron differentiation; part of midbrain development
Aspect: biological process
Evidence codes: IEA electronic annotation

Genes annotated directly: involved in, IEA (5):
WNT2 CTNNB1 LMX1A RAC1 WNT9B
